Relations of Homo sapiens CDX4 in curated interaction databases, through Pathway Commons

CDX4 interacts with BANP (IntAct/BioGRID) [PMID 26871637]; BTF3 (BioGRID) [PMID 33644029]; CKS1B (IntAct/BioGRID) [PMID 25416956]; HOXA5 (HPRD) [PMID 15684390]; LMO1 (IntAct/BioGRID) [PMID 25416956]; LMO2 (IntAct/BioGRID) [PMID 25416956]; PITX1 (IntAct/BioGRID) [PMID 24722188]; PRKAA1 (IntAct/BioGRID) [PMID 25416956]; PRKAA2 (IntAct/BioGRID) [PMID 32296183]; PRKAB2 (IntAct/BioGRID) [PMID 24722188, 25416956, 31515488].